Organism: Homo sapiens
Source: ChEA3 tissue library, retina
Content: genes co-expressed with the factor in samples of this tissue

Co-expressed genes (299):
COL12A1, TWSG1, BDNF, ARID5B, GBP3, LPAR1, SRPX2, FOXL1, SEC24D, CLMP, SOCS1, FAM114A1, CPED1, F3, DSEL, ECM1, FRMD6, PALM2AKAP2, FAS, FOXF2, RECK, AC093616.4, DPP4, SNAI2, COL5A2,
QSOX1, TWIST1, IKBIP, GLIPR2, KDELR3, PALLD, ACSL4, PDLIM1, CCDC71L, IL7R, CREB3L1, CDC42EP5, CDKN1A, CASP1, PARVA, BNC2, ZCCHC24, CD99, ZNF703, ABCC4, STARD13, EIF2AK4, CAPN2, MYLK, TNC,
TPM4, ARSJ, SRPX, CLIC4, S1PR2, ANPEP, NEXN, TRPA1, TNFRSF11B, TICAM2, PDE5A, EHD2, EVA1B, BAG2, DLC1, ANTXR2, FHL3, TRIM5, TGFB1I1, EDEM1, STARD5, RND3, ACTN1, PHLDA2, EXT1,
REXO2, ZNF469, MSANTD3, PLAT, FOXF1, SIX4, PDCD1LG2, GBP1, MAP7D3, HHEX, ATL3, GLIPR1, RAI14, ZMAT3, ANGPT1, CDK2AP1, COL6A2, BDKRB2, HSPB1, ADAM9, RP11-404P21.9, TWIST2, LAMP1, RIPOR3, RAB43,
HTR7P1, VEGFC, GRK5, COL6A3, PXDN, TAX1BP3, MOXD1, ZYX, RASL11A, PARP4, WNT5A, LUZP1, RHBDF1, RUNX1, ELL2, NR2F2, LGALS1, LY96, FILIP1L, TMEM263, FAT1, TMEM165, CALU, GNG12, BCL10,
TEAD3, NID1, PAPSS2, ILK, CD44, CLCF1, PTGER2, ISG15, LIMS1, RALBP1, FAM120A, TUBB6, UACA, KLHL5, AC108463.2, FGF5, CKAP4, BAX, OLFML2A, C17orf67, ANO10, PCOLCE, EMILIN1, SH3BP4, IL15RA,
ATP8B2, LTBP1, ITGB1, PDLIM7, CAVIN1, RAB23, CTTN, GREM1, HRH1, CASS4, TLN1, HBD, LAMC1, EMP3, ARPC2, TP53, PEAR1, ACTL10, VAMP5, IKBKE, PAMR1, POGLUT3, CCN4, PRRX2, TMOD3,
DAB2, RSU1, NAT1, UCN2, CDY4P, ZDHHC7, CTD-2210A23.1, CORO1C, ACTR3, UGDH, RAB13, GPR176, RP11-807C20.2, RP11-861L17.2, ASCC3, KCTD9, PDGFRA, SERPINE1, BAG3, ELK3, TPM2, AHRR, STK17B, FLNA, FERMT2,
TMEM217, AXL, PLIN3, RP11-686D22.7, MSN, MYL12A, TAGLN2, RP11-686D22.3, MEX3D, PHLDB1, GPX8, MSC, RP1-140K8.3, PPP1R9B, C11orf24, RP2, HS3ST3A1, VASP, MBNL1, SH3RF3, RP11-424M22.1, DCBLD1, SPOCD1, ALCAM, CHPF2,
MRGPRF, RP11-100G15.10, NIBAN2, TRIM8, AC234582.1, SEPTIN11, MAP2K3, YES1, GALNT2, STEAP3, HOXB5, SUCLG2, NFIC, LOX, ARHGEF10, SPMAP2L, GPC1, ATP10A, C12orf75, NAA50, ERGIC2, AIDA, DAPK3, TRAM1, MYH9,
ANKRD13A, RAP2B, TEAD1, GDF5, VCL, CAVIN2, TRBV12-4, ADAT3, LATS2, SWAP70, ACTR2, TMEM87B, BMAL2, SLC25A43, IQGAP1, ACTN4, RIN3, NABP1, WDR1, IRAK1, GALNT5, SELPLG, RPL36P2, LIMA1, HOXA2,
SEC61A1, RGS10, CATSPER1, BLID, SSH1, ADAMTS12, CREB3L2, OSBPL3, PRDX6, PHLDA3, ULBP2, PLK2, TRHDE, ARF6, PDGFC, RHOA, TMED2, MAPKAPK2, HOXB3, SPRED1, CAPZA1, MYL9, GAS6, NEK7

Transcription factor: HIC1 (HIC ZBTB transcriptional repressor 1)
